Organism: Homo sapiens
Source: GenCC gene-disease validity submissions

Genes (1):
- ATP6AP2 (ATPase H+ transporting accessory protein 2): moderate (x-linked, Ambry Genetics); moderate (x-linked, Genomics England PanelApp); strong (x-linked, Labcorp Genetics (formerly Invitae)) PMID:15746149 PMID:19765681; supportive (x-linked, Orphanet) PMID:15746149; 2 more

Disease: intellectual developmental disorder, X-linked, syndromic, Hedera type
Identifier: MONDO:0010319
